Organism: Mus musculus
Source: MSigDB 2026.2.Mm, GO biological process

Members (140):
Xpc, Plk1, Nabp1, Prpf4b, Spc24, Rad9a, Pabir1, Chmp4c, Mad1l1, Nuf2, Eme1, Trip13, Cdk1, Babam1, Zw10, Brcc3, Psmg2, Taok3, Taok1, Trp53, Gen1, Dgkz, Nae1, Cdca8, Eme2,
Bub3, Donson, Mad2l1, Trex1, Hus1, Tipin, Mbtps1, Spdl1, Tex14, Rfwd3, Anapc15, Rpa2, Hus1b, Ska3, Kntc1, Mbd4, Map3k20, Zwint, Muc1, Khdc3, Bub1, Atf2, Creb3l1, Dtl, Cdkn1a,
Brca1, Clspn, Fancd2, Gigyf2, Haspin, Foxo4, Babam2, Cdc14b, Zfp207, Knl1, D7Ertd443e, Trim39, Cdk5rap2, Triap1, Zfp830, Rint1, Setmar, Zfyve19, Nbn, Mad2l1bp, Dusp1, Bub1b, Ccnb1, Plk3, Chfr,
Aurkb, Birc5, Chek1, Cdc20, Inip, Timeless, Xrcc3, Mbtps2, Ier3, Zwilch, Apc, Ticrr, Mrnip, Rbbp8, Syf2, Blm, Usp44, Ppp1r10, Chek2, Dync1li1, Rps27l, Ccng1, Atm, Prap1, Rad50,
Msh2, Brcc3dc, Fzr1, Atr, Foxn3, Ints3, Mus81, Etaa1, Rad9b, Taok2, Nabp2, Uimc1, Ttk, Nop53, Cenpe, Mre11a, Bard1, Ska1, Rad17, Abraxas1, Lcmt1, Nek11, Cdk5rap3, Tsnax, Fbxo31,
Wac, Topbp1, Vps4a, Klhl22, Tpr, Cep192, Ccnd1, Arhgap33os, Brsk1, Prkdc, Ndc80, Incenp, Sde2, Ik, Spc25

Set: GOBP_MITOTIC_CELL_CYCLE_CHECKPOINT_SIGNALING
mitotic cell cycle checkpoint signaling
Exact source: GO:0007093
